Organism: Homo sapiens
Source: ChEA3 tissue library, fibroblast
Content: genes co-expressed with the factor in samples of this tissue

Co-expressed genes (300):
NUGGC, FFAR2, CNR2, ELAPOR1, MS4A2, ICA1L, KCNMB4, FBXO48, ZNF891, SFI1, ZBTB25, MPZL3, DNAL1, DACT3, RSRC1, ZNF383, ZSWIM1, CELF4, LAIR1, PGBD4, SLC15A1, ALG14, SCRG1, ZNF835, SLC29A4,
RPS6KA5, CA5A, SLC16A10, TSPAN10, MTHFD2P1, XKR4, RPS3AP46, KCNMB1, ANKS1B, ZNF527, OPRK1, RHD, ANKRD30B, DPP6, ZNF506, PPIL6, ZNF333, TIPE1, HIF3A, SLC25A48, GPR35, LGI1, CD3G, ANKRD13D, ZNF268,
ZNF66, TRIM72, GCM1, ZYG11A, GPLD1, ASRGL1, RP11-503N18.5, SERAC1, BPNT1, MEIOC, METTL2A, WDR31, SRGAP2B, ZNF556, EFCAB12, SLC26A4, TVP23C, TNIP3, ZNF578, SCLY, H2BC26, C16orf54, MIGA1, PCDHB1, ZNF557,
ZNF320, SLC24A4, SLC28A2, SUZ12P1, C5AR2, CTD-2369P2.10, GDPGP1, NCKAP1L, EMP2, ZNF652, EMC3-AS1, KIAA0586, AC111200.2, KCNJ15, SP110, NPFFR1, GPATCH2, DDX25, PEAK3, MYH7B, FAM76A, ZNF397, GTF2IRD2, EFCAB11, PDE11A,
CDKL1, RP11-350G24.2, KCNJ3, H4C15, CD6, LILRA5, NIFKP4, LMO3, SCUBE1, MS4A10, HNF1B, DR1, ADGRD2, TMEM266, POU2F3, SIAE, RP11-229P13.2, EYA1, ST8SIA1, CCNDBP1, LRRC19, SULT1C2, ELAVL3, ZNF3, EXOSC6,
NKAP, MOGAT3, SULT1A1, CACNA1D, ADGRF1, ZNG1E, GPALPP1, RP11-628J14.1, SIX3, NPHP1, TLCD2, DOCK8, FMR1, ZFR2, GPR157, ZNF284, CELF5, RP11-451G4.2, PCDH9, MARCKSL1P2, EFR3B, HAUS5, RAD52, CCR4, ANKS4B,
USF1, EMX2, DNASE1, CCL16, AC083899.1, RP1-34L19.1, BLTP3A, ARGFXP1, RP11-473P24.2, GPR137C, PPIE, ANKRD62, ARGFX, KLRD1, MRPS17P1, ZNF200, BCL10, DAAM1, RND1, CCDC24, TCF23, SPIB, DAW1, HOOK2, CFAP157,
GSTO2, KB-1980E6.2, ZNF638, RPLP0P2, HMGN1P14, ACSF3, CCNC, TTC39C, CD226, PRKN, TAF8, MDM4, MGAT4C, SLC36A2, LRRC37A, MARVELD3, MORN3, PIGX, KIAA1210, MSX1, TMEM68, FUT2, SCYL3, TTI2, MAS1,
RBFOX3, MMACHC, HNRNPA1P54, DNAI4, BTN3A2, CEP43, LLNLF-187D8.1, LIPH, GPR83, ITGAX, ATG16L2, ZNF382, TRIM38, SH2D3A, HINT3, RP11-111M22.2, KLHL33, RPS6KA6, ZSCAN5A, PTGIR, ADNP, SLC5A5, U2AF1L4, CTD-2062F14.2, PTCHD1,
HLA-DQA1, PPIAL4G, SLITRK5, CRPPA, SCAND2P, AMER3, MIR9-1HG, SPMIP5, TSLIG3C, STRIP2, RP11-231P20.6, DAND5, CTD-2521M24.4, RP5-994D16.11, AFMID, PTAFR, TMEM120B, RP11-354K4.1, RREB1, S1PR3, CHST12, MON1B, C3orf70, PSPN, DNAJB5P1,
NEK5, ZNF500, RAB12, TCEANC, RAD51C, TIMM50, PER2, RP11-15G8.1, STK31, ZDHHC15, RBM22P2, SAMD12, CDC5L, SLC1A6, CCDC170, SLC25A16, FAR2P1, BCDIN3D, PCDH17, ZNF688, FKBP9P1, TMEM41A, SHF, PAX6, RP11-551L14.4,
HNRNPA1P40, ZNF793, AC002429.5, PLEKHJ1, SLC30A7, FGF18, RP11-570L14.1, RRN3P3, TRIM41, ACOXL, IL1RAPL1, LYRM7, ZNF781, INO80C, LASP1NB, CACNA1A, GNPTAB, AC098614.2, CHST6, PCDHGB6, PIAS2, NOX5, APOOL, STARD9, BRIX1

Transcription factor: KIN (Kin17 DNA and RNA binding protein)
